# HP_AORTIC_TORTUOSITY

Organism: Homo sapiens
Source: MSigDB 2026.2.Hs, Human Phenotype Ontology

Aortic tortuosity. Abnormal tortuous (i.e., twisted) form of the aorta. [https://orcid.org/0000-0002-0736-9199]

Members (10):
- ATP6V1A (ATPase H+ transporting V1 subunit A)
- EMILIN1 (elastin microfibril interfacer 1)
- IPO8 (importin 8)
- KLHL20 (kelch like family member 20)
- MFAP5 (microfibril associated protein 5)
- SLC2A10 (solute carrier family 2 member 10)
- SMAD2 (SMAD family member 2)
- SMAD3 (SMAD family member 3)
- SMAD6 (SMAD family member 6)
- TGFB2 (transforming growth factor beta 2)

Exact source: HP:0006687
